Organism: Escherichia coli K-12 MG1655
Source: iModulonDB, dataset precise815
Method: independent component analysis of an RNA expression compendium
Expression variance explained: 0.28%

Member genes:
- dapB (b0031): 4-hydroxy-tetrahydrodipicolinate reductase [Amino acid transport and metabolism]
- yaeI (b0164): phosphodiesterase YaeI [Function unknown]
- dapD (b0166): tetrahydrodipicolinate succinylase [Amino acid transport and metabolism]
- hha (b0460): hemolysin expression modulating protein [Transcription]
- tomB (b0461): protein that modulates Hha toxicity [Replication, recombination and repair]
- ynfO (b4533): Qin prophage; protein YnfO [Function unknown]
- gdhA (b1761): glutamate dehydrogenase [Amino acid transport and metabolism]
- sdiA (b1916): DNA-binding transcriptional dual regulator SdiA [Transcription]
- lysP (b2156): lysine:H(+) symporter [Amino acid transport and metabolism]
- nadB (b2574): L-aspartate oxidase [Coenzyme transport and metabolism]
- lysA (b2838): diaminopimelate decarboxylase [Amino acid transport and metabolism]
- yqiD (b4756): protein YqiD [Function unknown]
- gspC (b3324): Type II secretion system protein GspC [Intracellular trafficking, secretion, and vesicular transport]
- gspD (b3325): Type II secretion system protein GspD [Cell motility]
- gspE (b3326): Type II secretion system protein GspE [Cell motility]
- gspF (b3327): Type II secretion system protein GspF [Intracellular trafficking, secretion, and vesicular transport]
- gspG (b3328): Type II secretion system protein GspG [Intracellular trafficking, secretion, and vesicular transport]
- glgA (b3429): glycogen synthase [Nucleotide transport and metabolism]
- glgC (b3430): glucose-1-phosphate adenylyltransferase [Nucleotide transport and metabolism]
- glgX (b3431): limit dextrin alpha-1,6-glucohydrolase [Carbohydrate transport and metabolism]
- glgB (b3432): 1,4-alpha-glucan branching enzyme [Carbohydrate transport and metabolism]
- asd (b3433): aspartate-semialdehyde dehydrogenase [Amino acid transport and metabolism]
- asnA (b3744): asparagine synthetase A [Nucleotide transport and metabolism]
- yjbD (b4023): conserved protein YjbD [Function unknown]
- lysC (b4024): aspartate kinase III [Amino acid transport and metabolism]

iModulon: ArgP iModulon
Regulator: ArgP
Category: Amino Acid Metabolism
Overlap with the known regulon: precision 24%, recall 46%
